# glomerulus development

Organism: Homo sapiens
Source: Gene Ontology annotations
Aspect: biological process
Evidence codes: IBA biological aspect of ancestor; IEA electronic annotation; IGI genetic interaction; IMP mutant phenotype; ISS sequence or structural similarity

The progression of the glomerulus over time from its initial formation until its mature state. The glomerulus is a capillary tuft which forms a close network with the visceral epithelium (podocytes) and the mesangium to form the filtration barrier and is surrounded by Bowman's capsule in nephrons of the vertebrate kidney. The glomerulus is part of the nephron and is restricted to one body segment.

Genes annotated directly (9):
- WT1 (WT1 transcription factor): involved in, IGI with UniProtKB:P22561 PMID:10101119
- EDNRA (endothelin receptor type A): involved in, IEA
- HEYL (hes related family bHLH transcription factor with YRPW motif like): involved in, IEA
- ENPEP (glutamyl aminopeptidase): involved in, ISS; IEA
- TCF21 (transcription factor 21): involved in, ISS
- MYO1E (myosin IE): involved in, IBA
- PLCE1 (phospholipase C epsilon 1): involved in, IMP PMID:17086182
- PTPRO (protein tyrosine phosphatase receptor type O): involved in, IMP PMID:21722858; IEA
- CR1 (complement C3b/C4b receptor 1 (Knops blood group)): acts upstream of or within, IGI with MGI:MGI:88385 (has input MGI:MGI:88385) PMID:20702729

Further genes annotated to more specific terms (39):
CD34, OSR1, PDGFRA, LHX1, NOTCH3, COL4A4, NOTCH1, FOXJ1, BMP4, PDGFB, PECAM1, EDN1, PROM1, ANGPT1, ACTA2, PODXL, HES1, IQGAP1, ANGPT2, CD24, EGR1, AQP1, PDGFRB, JAG1, MEF2C,
FOXC1, NOTCH2, MTSS1, TEK, LGR4, COL4A3, NPHS1, BASP1, KLF15, NPHS2, SULF2, MPV17, SULF1, MAGI2

Identifier: GO:0032835
Synonyms: glomerular development
Parent terms: is a animal gross anatomical part developmental process; part of nephron development
Child terms with annotated genes: glomerular basement membrane development (8); glomerular epithelium development (20); glomerulus vasculature development (20); glomerulus morphogenesis (8); metanephric glomerulus development (10)
